Stress response: dauer
Caenorhabditis elegans, WormCat

Genes (8):
daf-12, daf-14, daf-2, daf-25, daf-28, daf-3, daf-5, daf-7
